GO term: presynaptic endocytic zone membrane
Species: Gallus gallus
Database: Gene Ontology annotations
Description: The region of the presynaptic membrane that is part of the presynaptic endocytic zone - where synaptic vesicles are endocytosed and recycled following release.
Identifier: GO:0098835
Parent terms: is a synaptic membrane; part of presynaptic membrane; part of presynaptic endocytic zone
Child terms with annotated genes: extrinsic component of presynaptic endocytic zone membrane (4)
Aspect: cellular component
Evidence codes: IEA electronic annotation

Genes annotated directly (1):
- CLTC (clathrin heavy chain): is active in, IEA

Further genes annotated to more specific terms (4):
SNAP91 PICALML PICALM DNAJC6
